Organism: Homo sapiens
Source: DSigDB
Evidence: PubChem bioassay activity

Targets (1):
- NFE2L2 (NFE2 like bZIP transcription factor 2): Potency 13.6854 uM; Potency 19.3312 uM

Compound: Cyhexatin
